# SOX18 (SRY-box transcription factor 18)

Organism: Homo sapiens
Source: ChEA3 tissue library, heart
Content: genes co-expressed with the factor in samples of this tissue

Co-expressed genes (300):
KANK3 AVPR2 TCF15 MRPL41 CLDN5 TAMALIN NHERF2 CLEC3B NDUFB7 CHCHD10 ATP5F1D COX6A2 ZNF358 PRADC1 ZNF524 RAMP3 COX4I2 EXOC3L1 NENF CHADL MAP1LC3A EGFL7 CLTB MRPL23 HIGD1B
COMTD1 MZT2B MAF1 CCDC107 GPIHBP1 DCXR ANKRD9 TNFSF12 GJA4 RGCC TNNI3 HTRA3 MACROD1 CPTP MSRB2 TMEM204 SH2D3C POLR2J ESAM S1PR4 CCND3 RNF208 HSPA12B ATG4D COX4I1
DOK7 PTGDS CSDC2 MRPL12 AURKAIP1 ACADS GADD45GIP1 NUDT8 SIGIRR RILP MARCHF2 NDUFA13 PTPRCAP MCRIP2 CIAO2B SSNA1 NDUFA8 PSMB10 TPSB2 HPCAL1 FXYD1 S100A1 GYPC SHISA8 INAFM1
TCAP FBXL15 CISD3 AL513523.1 AL513523.2 FBXW4 BCL7B MRPS24 GSDMD ATP5MC1 PAM16 REX1BD HEYL LIMS2 HDAC11 ARHGAP27 NDUFB10 TLE5 PWWP2B ABTB1 ESRRA CDK2AP2 ZNF865 RHOD MRPL24
CIMAP1B CASKIN2 TCN2 FBXW5 TMEM120A MZT2A TUSC2 ECSIT NDUFS8 CTSH INPP5K PNPLA2 RASIP1 GIMAP1-GIMAP5 FAM110D RASGRP2 MT-ND3 LYL1 AGPAT2 TINAGL1 PERM1 TMEM205 COX5B FASTK ENTPD6
NDUFA7 DUSP26 TMEM109 GTF3A RAMP1 CST3 SLX9 NDUFB8 MFNG GTPBP6 NDUFB2 LRRC20 NME3 RAMP2 HAPLN2 MICOS13 HSPB6 CA4 VPS4A MARCHF9 BORCS6 HSF1 ITPK1 PPP1R12C HES4
FLOT1 C8orf82 VEGFB NDUFS5 POMC A4GALT NR1H2 CLEC14A FBRSL1 UQCRQ LCN6 C1QTNF5 NRTN TFEB BSG SLC2A4RG ECH1 PLPP7 TNFRSF4 SLC25A28 FES COX6B1 MYPOP PIM3 SLC66A2
COX14 TAFAZZIN PTP4A3 PLA2G5 CYC1 EIF4EBP3 NDUFA11 C6orf136 USF2 SLC25A11 THEM6 MCRIP1 ADORA2A NDUFB11 NDUFS3 UBL4A SPSB3 GSN PLEKHF1 UQCC2 MRPL38 CRYAB HSPB1 NKG7 ANTKMT
CD300LG COX5A NDUFAF3 SGCA SERP2 AIP CHRD NDUFA3 ECHS1 RP11-397E7.4 CUEDC1 ALKBH7 PTGES2 DHRS4L2 CAV3 VAMP5 MRPL40 CIDEB EFNA1 LIN7B MAP3K6 ZNF541 ABI3 TDRD10 C1orf115
TPSAB1 CABP1 CPLX1 RPP25L AGT CBFA2T3 HAX1 SELENOK SELENOW MIGA2 SLC6A8 MAPK11 NDUFAF8 EEF1A2 CD52 RSAD1 NRN1 PPP2R3B CKB ROBO4 CCDC85B LYNX1 CDK18 ARHGEF15 ATP5ME
HINT2 MRPS18A FAM167B DMPK LTBP4 PHF1 VSIR ARHGDIG PGP TMEM273 RPS19BP1 HACL2 TRIM54 NPDC1 NINJ1 NAA38 AQP1 DLL1 F8A1 TNS2 SMDT1 SMIM29 GPT ECI1 NDUFB9
SERPINB6 FAM89B MTATP6P1 VWA1 ZNF768 ABHD14A SPNS2 CBX7 SLC25A42 SURF1 INSYN1 GNGT2 HIP1R NR0B2 CHST7 SNRNP25 B3GALT4 EEFSEC C16orf86 USHBP1 DBNDD2 CDKN2D MRPL34 CYGB SDR39U1
